Structure: IL socket cell
Species: Caenorhabditis elegans
Database: WormBase anatomy annotations
Description: inner labial socket cell.
Identifier: WBbt:0008418
Parent terms: is a socket cell
Child terms with annotated genes: ILsoVR (315); ILsoVL (430); ILsoR (316); ILsoL (430); ILsoDR (315); ILsoDL (430)
Further genes annotated only to more specific terms: 342

Genes expressed here (3):
- argk-1 (arginine kinase): WBPaper00049290
- adt-2 (A disintegrin and metalloproteinase with thrombospondin motifs adt-2;Peptidase M12B domain-containing protein): WBPaper00038069
- top-1 (DNA topoisomerase 1): WBPaper00040927

Genes expressed here: enriched, WBPaper00061340 (298):
aat-3, acl-11, aff-1, aqp-2, aqp-6, atn-1, B0198.3, B0228.1, B0353.1, B0395.3, bah-1, bam-2, bed-3, blmp-1, C01G10.15, C01G10.4, C02F12.8, C05B5.4, C05D9.4, C06E7.4, C07A9.13, C07A9.5, C07G1.15, C09F12.2, C11H1.7,
C13G3.1, C14A4.13, C14H10.2, C17G1.5, C24H10.3, C29E4.15, C29F7.3, C32B5.18, C32B5.6, C33D9.13, C33D9.6, C34C12.6, C46H3.2, C47F8.1, C48B4.13, C54D10.10, cal-5, cdh-1, cdh-3, ced-6, ceh-30, ceh-31, ceh-43, ceh-8, cepr-104.2,
chdp-1, chtl-1, clc-2, clc-5, clc-7, clc-8, clec-266, clp-10, coh-1, col-150, col-98, cpg-20, cpn-1, crb-1, cutl-16, cutl-20, cutl-21, cutl-23, cutl-24, cutl-28, cutl-29, cutl-3, cutl-9, cyk-1, cyp-33A1,
cyp-43A1, D1046.16, dap-1, ddo-3, dep-1, dhs-27, dis-3, dlg-1, dpy-10, dre-1, egl-1, egl-18, egl-26, egl-38, elt-6, ethe-1, exc-7, F07C6.4, F13A2.10, F13E9.11, F15B9.11, F21A3.3, F21D5.9, F21G4.1, F23F1.4,
F32D1.3, F34H10.3, F35D2.3, F36A2.10, F48C5.2, F48G7.4, F49C5.12, F49F1.7, F52C9.5, F53A10.2, F53A2.1, F56C11.5, F56C4.1, F57F5.3, F58H1.5, F59B2.8, F59E11.7, F59F5.7, fah-1, fbxb-101, fbxb-2, fbxb-56, fbxb-7, fbxc-40, fbxo-11.2,
fhod-1, fkb-7, fkh-6, flp-15, gadr-5, gcy-22, gfi-2, glam-5, gln-6, gly-6, gpx-3, gpx-5, gtnt-51, hbl-1, hhat-2, hil-7, hlh-16, hmbx-1, hmr-1, hot-6, hrg-1, hst-3.1, idpp-15, ifbp-1, igcm-1,
igcm-3, inx-12, inx-13, inx-5, K02E10.6, K08E5.5, K12G11.6, kel-8, kup-1, kvs-2, lat-1, let-413, lgl-1, lim-7, lin-26, lin-33, lin-42, lir-1, lit-1, lpr-3, lpr-6, lron-11, M01H9.5, mab-20, mab-31,
magi-1, magu-2, magu-3, mdss-1, mec-8, meg-4, memo-1, mes-1, mex-3, mls-2, msa-1, mua-3, myrf-1, nape-2, ncx-3, ndg-4, nhr-11, nhr-154, nhr-221, nhr-23, nhr-25, nhr-35, nlg-1, nrf-6, nrfl-1,
nssp-35, nsy-4, ntl-2.2, pac-1, par-1, par-3, pdi-2, peb-1, phlp-2, prkl-1, pros-1, ptr-15, ptr-22, ptr-9, R03H10.2, R05D3.9, R05G6.10, R07D5.2, R09A8.5, R11G1.2, R11G1.7, R12C12.5, ral-1, ras-1, rig-4,
sax-3, scly-1, set-15, set-20, shn-1, skat-1, skpo-3, skr-21, slt-1, sox-2, spi-1, spig-17, spp-24, spr-1, srlf-31, srx-76, sssh-1, sym-2, T01D3.3, T02E1.8, T02G5.14, T03D8.6, T04F8.9, T04G9.4, T07A5.1,
T09B9.1, T10B10.8, T19A6.1, T23B3.2, T23F11.4, ten-1, tol-1, tth-1, txbp-3, ugt-50, ugt-59, uig-1, unc-129, unc-39, vab-1, vab-3, vav-1, ver-3, W03G11.4, W04A8.4, W08A12.3, wrk-1, Y105C5A.1268, Y105E8A.1, Y110A2AL.4,
Y11D7A.3, Y22D7AL.6, Y37A1A.4, Y38H6A.5, Y40A1A.3, Y41D4A.3, Y43F4A.1, Y50D7A.10, Y50E8A.1, Y51A2A.16, Y51A2D.21, Y52B11A.12, Y52B11A.20, Y65A5A.1, Y71A12B.15, ZC443.4, ZC449.5, zig-10, zig-8, ZK512.1, ZK856.7, zmp-5, ztf-29
